Organism: Homo sapiens
Source: Gene Ontology annotations
Aspect: molecular function
Evidence codes: EXP inferred from experiment; IBA biological aspect of ancestor; IDA direct assay; IEA electronic annotation; ISS sequence or structural similarity

Genes annotated directly (1):
- CH25H: enables, IDA PMID:32944968; EXP PMID:33239446; EXP PMID:9852097; IEA; 2 more

GO term: cholesterol 25-hydroxylase activity
Catalysis of the reaction: AH2 + cholesterol + O2 = 25-hydroxycholesterol + A + H2O.
Identifier: GO:0001567
Parent terms: is a steroid hydroxylase activity; is a oxidoreductase activity, acting on paired donors, with incorporation or reduction of molecular oxygen
